Gene set: GOBP_RESPONSE_TO_FLUID_SHEAR_STRESS
Species: Homo sapiens
Database: MSigDB 2026.2.Hs, GO biological process
Description: response to fluid shear stress
Exact source: GO:0034405

Members (56):
- PKD2 (polycystin 2, transient receptor potential cation channel)
- EPB41 (erythrocyte membrane protein band 4.1)
- P2RX4 (purinergic receptor P2X 4)
- KLF2 (KLF transcription factor 2)
- CAPN2 (calpain 2)
- MMP2 (matrix metallopeptidase 2)
- PKN2 (protein kinase N2)
- PDPK1 (3-phosphoinositide dependent protein kinase 1)
- ADCY2 (adenylate cyclase 2)
- MPP1 (MAGUK p55 scaffold protein 1)
- ADCY9 (adenylate cyclase 9)
- ADCY4 (adenylate cyclase 4)
- PRKAR2A (protein kinase cAMP-dependent type II regulatory subunit alpha)
- NOS3 (nitric oxide synthase 3)
- PRKACA (protein kinase cAMP-activated catalytic subunit alpha)
- ADCY6 (adenylate cyclase 6)
- ASS1 (argininosuccinate synthase 1)
- PLEC (plectin)
- GYPC (glycophorin C (Gerbich blood group))
- PRKACG (protein kinase cAMP-activated catalytic subunit gamma)
- HDAC3 (histone deacetylase 3)
- MAPK7 (mitogen-activated protein kinase 7)
- CSF2 (colony stimulating factor 2)
- PRKAR2B (protein kinase cAMP-dependent type II regulatory subunit beta)
- GNAS (GNAS complex locus)
- SREBF2 (sterol regulatory element binding transcription factor 2)
- PPP2CA (protein phosphatase 2 catalytic subunit alpha)
- MTSS1 (MTSS I-BAR domain containing 1)
- CITED2 (Cbp/p300 interacting transactivator with ED-rich tail 2)
- GPR68 (G protein-coupled receptor 68)
- PRKAR1B (protein kinase cAMP-dependent type I regulatory subunit beta)
- MIR126 (microRNA 126)
- ABL1 (ABL proto-oncogene 1, non-receptor tyrosine kinase)
- ADCY8 (adenylate cyclase 8)
- ADCY7 (adenylate cyclase 7)
- MEF2C (myocyte enhancer factor 2C)
- TGFB1 (transforming growth factor beta 1)
- MIR92A1 (microRNA 92a-1)
- NFE2L2 (NFE2 like bZIP transcription factor 2)
- PRKACB (protein kinase cAMP-activated catalytic subunit beta)
- ADCY1 (adenylate cyclase 1)
- SMAD6 (SMAD family member 6)
- ADCY3 (adenylate cyclase 3)
- SOCS5 (suppressor of cytokine signaling 5)
- PTPN1 (protein tyrosine phosphatase non-receptor type 1)
- MTOR (mechanistic target of rapamycin kinase)
- AKT1 (AKT serine/threonine kinase 1)
- ABCA1 (ATP binding cassette subfamily A member 1)
- PRKAR1A (protein kinase cAMP-dependent type I regulatory subunit alpha)
- MAP2K5 (mitogen-activated protein kinase kinase 5)
- SMAD7 (SMAD family member 7)
- HAS2 (hyaluronan synthase 2)
- ADCY5 (adenylate cyclase 5)
- XBP1 (X-box binding protein 1)
- KLF4 (KLF transcription factor 4)
- PTK2 (protein tyrosine kinase 2)
